Set: PMC9951815-Table 3.xlsx-Down-regulated P-Value 0 05-GENE NAME
Species: Homo sapiens
Database: Enrichr library Rummagene signatures
Study: PMC9951815
Set type: gene sets mined from supplementary tables of open-access papers
Resource: https://rummagene.com/

Labelled down (370):
PMAIP1, SMPD3, PER1, LZTS3, THRB, XPO6, ZNF878, DDIT3, HGD, ZFP82, NECAB2, FRAT2, TFE3, PLAUR, ALOX15, SEMA3B, AFF2, MSRB1, XKR8, MICALL1, IDO1, LOXL1, NTRK1, ZNF628, SLC25A37,
SIPA1L2, FCER2, SLC2A3, GRAMD1C, EXOC3L1, ARID5A, C5AR1, SPACDR, PKN3, MBD6, LRG1, PACS1, AKT1, UBTD1, KLF5, CEBPB, CBX4, DRC1, ABCA7, TNFRSF4, FCGR2A, EPHB1, BAIAP3, SIPA1, ZFPL1,
ZC3H12A, MAP2K7, NFKBIA, DEDD2, ABTB2, PLEKHG3, CELA2B, DUSP1, CENPM, SBNO2, PTCD1, LRP10, NCF1B, CIC, HELZ2, GNB2, CEACAM6, CXCR4, FAM174A, PSG9, FOLR3, MCTP2, ZFP90, SEMG2, PPM1F,
FAM53C, UGT2B17, ZDHHC18, MMP25, DYNLT4, NCF1C, ARAP3, PINK1, CLDN9, PLK2, GALNT14, IFRD1, LRCH4, PHC2, JPT1, PSG1, TLE3, CITED4, PNPLA2, AGRN, CD109, KDM6B, HDAC7, NTNG2, JUNB,
SNAPC1, FOLR2, WDCP, PIM3, TMUB2, UGT2B7, BASP1, CELA2A, VPS9D1, H3-5, CEACAM7, TNFAIP3, ERF, SLC12A9, R3HDM4, THBD, CYSTM1, USB1, DNAJB1, AMPD2, SCN2B, FUT7, CCNJL, CSF2RB, ZDHHC19,
SDK1, AOC2, PANX2, RETN, GLUL, AREG, CSF1, TREML2, PDLIM7, PREX1, ZFP36, MED25, RGS1, NADK, UGT2B10, SH2B1, SH2B2, RAB43, PLK3, UBALD2, CACNA1E, ICAM1, MBOAT7, IL33R, GRHL1,
BTG2, FRAT1, SCGB3A1, CHRNE, ROPN1L, APOBR, LRFN1, KDM4B, SHKBP1, DAPK2, SREBF1, RSPH14, NCF4, ST6GALNAC2, MIDN, IRF2BPL, EFCAB3, PSG6, TREM1, ADGRG3, ANKRD37, CSF3R, HLX, CSRNP1, DUSP2,
MAFF, SPATA2L, COL18A1, PHOSPHO1, PLIN4, FLOT2, NFKBIZ, TRPM5, SLC44A2, SLC2A14, FBXL8, ATG2A, TIGD3, IL1RN, B9D2, PSG7, CEACAM4, UGT2B28, CDKN2D, PXDN, ZNF746, TNIP1, VAMP2, RAB3A, ALOX5AP,
SETD1B, LIN7A, B3GNT8, ECE1, PXN, RFX2, RELB, ITGAX, MKNK2, SEMG1, CEACAM5, TEX101, LIMK2, UGT2B4, IL4R, TP53INP2, MTFP1, NEIL3, CFAP95, IRS2, DGAT2, MAP1LC3A, CDA, SLC12A1, PFKFB3,
MPZ, TALDO1, VASP, MS4A3, PACSIN3, PSG8, PGGHG, ABTB1, EPHB6, DHRS13, IFITM3, RASGRP4, LEPR, LSM11, WHRN, SLC19A1, KLF13, OSM, NCF1, CEACAM3, ST3GAL4, PPP1R16A, SYN2, RNF166, FBRS,
COL9A3, KLF16, ITPRIP, ZNF787, RAB36, CXCL5, PLVAP, ABCG1, CRACDL, GGT5, MYO1F, GJD3, PPP1R15A, SOCS1, COL23A1, CHRM4, TUBA1A, MADCAM1, H1-1, UGT2B11, SECTM1, MAPK3, BOK, SOCS3, LDHC,
MAST3, RNF19B, CYB561, GNG10, PLPPR2, PLIN5, TECPR2, UBE2M, IRF1, RAD9A, FFAR1, PSG4, CYP4F3, CCDC88B, CHMP2A, STARD10, FCGR1A, ARHGAP9, ZNF467, CRISPLD2, ELAPOR1, MSL1, NSUN7, FABP6, PSG3,
CEACAM1, FBXO33, NARF, SPI1, NFIL3, KY, CFAP184, BICRA, NINJ1, KIF26A, IL34, REM2, BCL3, ZNF316, ORAI2, PCP2, TP53I11, RGL3, GMIP, GADD45B, FOXD2, PRSS33, MYLIP, ELL, SIK1,
JUND, LITAF, SCNN1A, CHST13, SLC45A4, INPP5K, IFITM2, TMEM119, H3-3A, MED30, MXD3, GALNS, NOTCH1, TRPV4, CXCL6, HES6, SLC6A6, JUN, FAM53B, TGFA, EGLN1, FPR1, LPAR2, ADM, UBN1,
UGT2B15, LY96, TMEM164, PRKD2, YPEL3, AQP9, DOK4, MEGF6, ADAM8, DPEP3, S1PR4, IER2, BCL2A1, FOXM1, SIRPA, JAK3, ITGB4, NLRP6, FCGR1BP, FMNL1
